# decreased histone H4-K20 trimethylation during mitotic G2/M phase

Organism: Schizosaccharomyces pombe
Source: PomBase single-locus phenotype annotations

A cellular process phenotype observed during the G2/M phase of the mitotic cell cycle in which trimethylation of lysine at position 20 of histone H4 is decreased.

Genes whose perturbation gives this phenotype (1):
- alp13 (Clr6 histone deacetylase complex, chromodomain subunit Alp13/Eaf3): alp13delta (deletion, Western blot assay) PMID:27268234

Identifier: FYPO:0008224
Parent terms: is a decreased histone H4-K20 trimethylation during vegetative growth
